Organism: Mus musculus
Source: Gene Ontology annotations
Aspect: biological process
Evidence codes: IMP mutant phenotype

Genes annotated directly (1):
- Fut7 (fucosyltransferase 7): involved in, IMP PMID:8752218

Further genes annotated to more specific terms (37):
Alox5, Capn1, Ccl21a, Ccl21b, Ccl25, Ccl28, Ccr2, Chst2, Chst4, Cxcl12, Efnb2, Elane, Epha4, Ets1, Fut4, Fut9, Gcnt1, Gp1ba, Icam1, Il6, Irak1, Itga4, Itgb2, Klf4, Mdk,
Nfat5, Pawr, Ptafr, Rela, Rhoa, Sele, Sell, Selp, St3gal4, Tnf, Traf6, Zdhhc21

GO term: regulation of leukocyte adhesion to vascular endothelial cell
Any process that modulates the frequency, rate or extent of leukocyte adhesion to vascular endothelial cell.
Identifier: GO:1904994
Parent terms: is a regulation of leukocyte cell-cell adhesion
Regulates: regulates leukocyte adhesion to vascular endothelial cell
Child terms with annotated genes: regulation of leukocyte tethering or rolling (22); negative regulation of leukocyte adhesion to vascular endothelial cell (7); positive regulation of leukocyte adhesion to vascular endothelial cell (30); regulation of leukocyte adhesion to arterial endothelial cell (7)
